GO term: low-affinity phosphate transmembrane transporter activity
Species: Candida tropicalis MYA-3404
Database: Gene Ontology annotations
Description: Enables the transfer of phosphate from one side of a membrane to the other. In low-affinity transport the transporter is able to bind the solute only if it is present at very high concentrations.
Identifier: GO:0009673
Synonyms: low affinity phosphate transmembrane transporter activity
Parent terms: is a phosphate transmembrane transporter activity
Aspect: molecular function
Evidence codes: IEA electronic annotation

Genes annotated directly (2):
- PHO87 (SPX domain-containing inorganic phosphate transporter): enables, IEA
- FGR2 (Fgr2p): enables, IEA
